Organism: Homo sapiens
Source: miEAA, miRTarBase mature

microRNAs (14):
- hsa-miR-1-5p
- hsa-miR-140-5p
- hsa-miR-26b-5p
- hsa-miR-450b-3p
- hsa-miR-4713-3p
- hsa-miR-513a-5p
- hsa-miR-603
- hsa-miR-619-5p
- hsa-miR-638
- hsa-miR-6506-5p
- hsa-miR-6750-5p
- hsa-miR-6822-5p
- hsa-miR-769-3p
- hsa-miR-8485

microRNA set: HMGN5
